Relations of Homo sapiens BORA in curated interaction databases, through Pathway Commons

BORA interacts with AARSD1 (IntAct/BioGRID) [PMID 28514442, 33961781]; ARFGEF1 (BioGRID) [PMID 35271311]; AURKA (IntAct/DIP/HPRD) [PMID 16890155, 18615013]; BICD2 (BioGRID) [PMID 28718761]; BRCA1 (BioGRID) [PMID 22990118, 24067368]; BTRC (IntAct/BioGRID) [PMID 18378770, 19615732]; CFAP184 (BioGRID) [PMID 33961781]; CRYAA (BioGRID) [PMID 24453475]; CUL1 (BioGRID) [PMID 18378770]; DNA2 (IntAct/BioGRID) [PMID 28514442, 33961781]; DNAJB11 (IntAct/BioGRID) [PMID 26186194, 28514442, 33961781]; DUSP16 (BioGRID) [PMID 33961781]; DYNLL1 (BioGRID) [PMID 33961781, 35271311]; DYNLL2 (BioGRID) [PMID 33961781, 35271311]; DYNLT2B (BioGRID) [PMID 33961781]; EGLN3 (IntAct/BioGRID) [PMID 26972000]; EPHA7 (IntAct/BioGRID) [PMID 28514442, 33961781]; FBXW11 (BioGRID) [PMID 25332235, 25515538]; FEZ1 (IntAct/BioGRID/HPRD) [PMID 16169070]; FGFR3 (IntAct/BioGRID/HPRD) [PMID 16169070]; FHL2 (BioGRID) [PMID 33961781]; FZR1 (BioGRID) [PMID 33306668, 33961781]; LY6G5B (BioGRID) [PMID 33961781]; LYPD4 (IntAct/BioGRID) [PMID 28514442, 33961781]; MSH5 (BioGRID) [PMID 33961781].
BORA interacts with NEDD9 (IntAct) [PMID 20360068]; NGDN (IntAct/BioGRID) [PMID 26496610]; NXF2 (IntAct/BioGRID) [PMID 28514442, 33961781]; NXF2B (IntAct/BioGRID) [PMID 28514442, 33961781]; OBI1 (IntAct/BioGRID) [PMID 26496610]; PHF1 (BioGRID) [PMID 33961781]; PIBF1 (IntAct/BioGRID) [PMID 26496610]; PIGT (IntAct/BioGRID) [PMID 28514442, 33961781]; PLK1 (IntAct/DIP/BioGRID) [PMID 18378770, 18566290, 18615013, 19596235, 24067368, 25659891 and 7 more]; PRELID2 (BioGRID) [PMID 33961781]; PRG2 (BioGRID) [PMID 33961781]; PTGES3L-AARSD1 (IntAct/BioGRID) [PMID 28514442, 33961781]; RABGGTB (IntAct/BioGRID) [PMID 26186194, 28514442, 33961781]; RBPJL (BioGRID) [PMID 33961781]; S100P (BioGRID) [PMID 33961781]; SKP1 (BioGRID) [PMID 18378770]; SKP2 (BioGRID) [PMID 33961781]; TGM2 (BioGRID) [PMID 33961781]; THBS3 (BioGRID) [PMID 33961781]; TSHR (IntAct/BioGRID) [PMID 26186194, 28514442, 33961781]; TSSK1B (BioGRID) [PMID 26186194]; UBE3D (IntAct/BioGRID) [PMID 28514442, 33961781]; WNT4 (IntAct/BioGRID) [PMID 26186194, 28514442, 33961781]; WNT7A (BioGRID) [PMID 33961781]; XPO1 (BioGRID) [PMID 26673895].
BORA interacts with ZHX1-C8orf76 (BioGRID) [PMID 33961781].